cytidine deaminase activity
Candida albicans SC5314, Gene Ontology annotations

Catalysis of the reaction: cytidine + H+ + H2O = uridine + NH4 and deoxycytidine + H+ + H2O = deoxyuridine + NH4+.

Identifier: GO:0004126
Synonyms: (deoxy)cytidine deaminase activity
Parent terms: is a hydrolase activity, acting on carbon-nitrogen (but not peptide) bonds, in cyclic amidines; is a deaminase activity
Aspect: molecular function
Evidence codes: IBA biological aspect of ancestor

Genes annotated directly (1):
- CAALFM_C406860CA (cytidine deaminase): enables, IBA
